DNA replication factor C complex
Homo sapiens, Gene Ontology annotations

A complex that loads the DNA polymerase processivity factor proliferating cell nuclear antigen (PCNA) onto DNA, thereby permitting processive DNA synthesis catalyzed by DNA polymerase. In eukaryotes the complex consists of five polypeptides.

Identifier: GO:0005663
Synonyms: activator 1 complex; RFC complex
Parent terms: is a protein-containing complex; part of replication fork
Aspect: cellular component
Evidence codes: IBA biological aspect of ancestor; IDA direct assay; IEA electronic annotation; IPI physical interaction; TAS traceable author statement

Genes annotated directly (5):
- RFC5 (replication factor C subunit 5): part of, IDA PMID:9488738; IPI PMID:9488738; IBA
- RFC1 (replication factor C subunit 1): part of, IDA PMID:9488738; IPI PMID:9488738; IEA
- RFC2 (replication factor C subunit 2): part of, IDA PMID:9488738; IPI PMID:9488738; IBA
- RFC4 (replication factor C subunit 4): part of, IDA PMID:9488738; IPI PMID:9488738; IBA
- RFC3 (replication factor C subunit 3): part of, TAS PMID:7774928; IDA PMID:9488738; IPI PMID:9488738; IBA
